# clathrin adaptor complex

Organism: Dictyostelium discoideum
Source: Gene Ontology annotations
Aspect: cellular component
Evidence codes: IDA direct assay; IEA electronic annotation

A membrane coat adaptor complex that links clathrin to a membrane.

Genes annotated directly (1):
- clmA (ANTH domain-containing protein): part of, IDA PMID:17050736

Genes annotated directly: part of, IEA (9):
- ap1b1 (adaptor-related protein complex 1, beta 1 subunit)
- ap2a1-1 (adaptor-related protein complex 2, alpha subunit)
- ap2a1-2 (adaptor-related protein complex 2, alpha subunit)
- ap4b1 (adaptor-related protein complex 4, beta 1 subunit)
- apm1 (clathrin-adaptor medium chain AP-1)
- apm2 (clathrin-adaptor medium chain AP-2)
- apm3 (clathrin-adaptor medium chain AP-3)
- apm4 (clathrin-adaptor medium chain AP-4)
- DDB_G0285113 (hypothetical protein)

Further genes annotated to more specific terms (6):
- ap1g1 (AP-1 complex gamma 1 subunit)
- ap1s1 (adapter-related protein complex 1 sigma 1B subunit)
- ap1s2 (sigma adaptin)
- ap2s1 (adaptor-related protein complex 2, sigma 1 subunit)
- DDB_G0287325 (hypothetical protein)
- epnA (hypothetical protein)

Identifier: GO:0030131
Parent terms: is a AP-type membrane coat adaptor complex; part of clathrin coat
Child terms with annotated genes: AP-1 adaptor complex (5); AP-2 adaptor complex (7)
